Organism: Mus musculus
Source: Enrichr library Allen Brain Atlas
Set type: genes expressed above or below the brain average in a brain structure
Resource: http://www.brain-map.org/

Up-regulated or higher (301):
Lmln, Sfrp4, Dynlt4, Bpi, Slco4c1, Il1f10, Slc16a5, Tspan4, Ms4a13, Bhmt2, Dpp4, Casp4, Or2v2, Paox, Snapc5, Mettl27, Tmem179b, Acvr2b, Dsc2, Gpr141, Fabp4, Zscan21, Trim21, LTO1, Tmprss15,
Ankrd60, Lrp5, Noxa1, Sox11, TAS2R10, Neurog3, Prom1, Slmap, Chmp6, Pyy, Cd300lf, Zbtb39, Neu4, Neil2, Polr1h, Ints2, Ncapg2, Uxt, Bpifa2, Gdf15, Serpinb13, Nlrp9b, Slc7a7, Foxa3, Adck1,
Slc13a2, C1qtnf6, Cpa4, Rassf10, Bend7, Htr7, CYP21A2, Ap1m2, Sirt4, CXORF65, Bst1, Nphs1, Ttc29, Osmr, Ydjc, Tm7sf3, Rapsn, Slc12a1, Tekt3, Or10a2, Cmc1, Bub1b, Crls1, Otx1, Sap18,
Prps1l1, Mycbp, Golga4, Ghrl, Kank1, Klk9, Nr2e1, Serpinb2, Clec1a, Ascc3, Bpifb4, Pnma5, Dcstamp, Cwh43, C9ORF171, Hnf4g, Psapl1, B4galt4, Drd5, Rgs18, Ca3, Igsf1, Bpifb3, Zp3, Hnf1a,
Sox17, Cd300lb, Tnfsf13, Prss45, Dclre1c, Art3, Kiss1, ZNF595, Cd300c, Tgm6, Has2, Rsbn1l, Fgf4, ZNF43, C1d, Kif26a, Trpm1, Zfp74, Akap14, ZNF471, Cpa5, Tdrd6, Ripk2, Mall, Gabrr1,
Aurkc, Rps27l, Marveld2, Mctp1, Slc35f2, Pdia2, Pla2g4c, Kcnj2, Rhag, Ciao2a, Dtymk, Cnga1, Colec10, Ripk4, Dusp2, S100g, Prss37, Hexd, Zfp82, Ptprh, Cr2, C9ORF116, Clnk, C1ORF146, Gen1,
Or56a3, OR1L6, C5ORF45, Or13j1, Arhgef16, Ggcx, Nr0b2, Trim40, Zfyve21, Mdh1b, Myo1g, Gucy2f, Gltpd2, Trem1, Cpvl, Gprc5a, Alas2, Cngb3, Cpsf4l, Shc4, Spag11b, Lypd5, Ces5a, Galnt5, Map2k2,
Tlr2, Tmem54, Serpina5, Hcrtr2, Spata22, C10ORF128, Fam120c, Prrt4, Twist2, Hpf1, Crx, Magohb, Tmem52, Kel, Clec10a, Rorc, Plin1, Noto, Figla, Slc6a19, CYP2C9, Atm, Il1rl2, Or52b2, Chrna10,
Rnf135, Ovch2, Six5, Nhlrc2, Lrr1, Kif18b, Fzd10, Fgfrl1, Rac2, Plac8l1, Npc1l1, Tpmt, Clec7a, Selp, Srd5a1, Pglyrp3, Dnajb9, Il1a, Gpr62, CHST6, Crybb3, Pcdha3, Cpb2, C1ORF162, Siglec1,
Agbl3, Ehf, Zfp511, Pbk, Mst1, Cd300ld, Tmem40, Ggps1, Ptger2, Btnl2, Arsi, Bpifb6, Bace2, Agbl2, Crb1, Ybey, Nphp1, C1ORF52, Emp1, Llph, Ppara, Il36b, Nr5a1, Tfpi2, Glod5,
Prim1, Abcb11, Lcn2, Ankrd17, Prr15l, Gatc, Slc22a14, Vgll2, Dusp22, Zfp524, Upf3b, Efna4, Lipt1, Itln1, LOC730159, Ugt3a1, Gngt1, Nhlrc3, Ushbp1, Pemt, Chsy1, Cytip, Bcl2a1a, Gata1, Tshb,
Lcn6, Mak, Rag1, Calcrl, Kdelr2, C2ORF50, Prdm1, Itga11, Il1rn, Spaca3, Tlx2, F2rl2, Dntt, Ikzf4, Dnajc5g, Dpys, Ankrd1, OR7C1, Il20rb, Cidea, Cdh16, Igf1, Trip13, Dedd, Pot1a,
Lrfn3

Down-regulated or lower (300):
Dip2c, Stag2, Nop53, ZNF420, Klf7, Exosc4, Ampd2, Ldlr, Lpxn, Mtmr10, Ghr, Qprt, Spatc1, Ces4a, Ccdc54, Hscb, Ciita, Jpt2, Adpgk, Slc9a4, Zbbx, Ttll8, Fam76b, Tmem43, G6pc3,
Gnrhr, Bmp15, Foxo4, Msto1, Lamtor2, C17ORF53, Hes7, Lrrc52, Rsu1, Pde6c, Slc38a12, Arfgap3, Tysnd1, Odf1, Gtf3c2, Calhm4, Rab38, Clcn5, Ankrd33, Cxcl13, Fam169a, Or5a1, ACSM2A, Ltf, Chlsn,
Hcrtr1, Lat, Ofd1, Tnfsf14, Galr1, Ccdc158, Maob, Mrap2, Spata4, Ppp1r3a, Ets1, Gnpat, Bpifc, Spn, Jak3, Galm, Nfkb1, Yipf2, Commd5, Ube2l6, Rimklb, Mif, Mad2l1bp, As3mt, Aifm2,
Gast, Crbn, H1f6, Washc4, Rbpms2, Ciao1, ZNF606, Efemp2, Uspl1, Gnl3, Slc5a9, Snx31, DUSP13, Etfrf1, Mitd1, Aga, Nodal, C1ORF228, Atp13a4, Tmem117, Pyroxd2, Atp4a, Ndufs8, Wtip, Armc9,
Fbxl13, C16ORF70, Lox, Clic6, Snx22, Zfp521, A1bg, Dynlt5, Fshb, Osbpl9, Letmd1, Ccne2, Prss42, Coq7, Pou2af1, Ankrd55, Dpy19l4, Cysltr1, Ccdc137, Kcnj16, Tppp3, Dtx1, Fbxl17, Ly75, Kank4,
Lhx1, Taf13, Prox2, Wwp2, Yif1a, Tnfrsf13c, Srgap1, Mmp8, Tspan6, Sharpin, Vat1l, Aktip, Prodh2, Mrpl22, Slc4a2, BOD1L1, Scn7a, CYP4A22, Arr3, Auh, Mcm3, Il1r2, Nynrin, Or51s1, Rgn,
Ltbp3, Hdx, Map3k8, Rcan3, Mamstr, Mblac2, Zbtb8os, Rpp40, Cybb, Olig3, Ccdc68, Dgkq, Ccnd3, Zfp593, Itprid1, Pals1, Inpp5f, Abat, Pgpep1l, Ercc6l, Snap29, Vmo1, Nat8, Fancc, Retsat,
Mark4, Adrm1, Angptl6, Dydc2, ZNF35, Ppox, Boc, Zfp512, Ltc4s, Col15a1, Rabl2, Prkra, Mpp4, Tmprss11e, CCT8L2, Tonsl, C4ORF33, Nek1, Rprd2, Ndufb5, Arl6ip4, Gabrq, Myl2, ZNF334, Zfhx3,
Pam16, Smagp, CCDC169-SOHLH2, Rhod, Tmem126b, Stk16, Prkd1, Akr7a5, Prss58, Nek11, Rchy1, Ctps1, Pcdh7, Phf20, Tshz2, Mapk1ip1l, Ptx3, Pigp, Stard9, Trim28, Il1r1, Itgb1bp1, Fggy, Fbln1, Plaat3,
Anxa9, Casq1, Tekt4, Washc3, Apcs, Wnt16, Myadml2, Rps28, Ostn, Npbwr1, Blmh, Ikzf2, Spint1, Dram1, Timm17b, Gemin5, Cgnl1, Creb3l1, Sncg, Mrpl14, Arhgef40, Edn1, Il33, Trp53rkb, Rassf6,
Pip5kl1, Aknad1, Orc3, Dnajb7, Rec8, Or4m1, Tsku, C4ORF50, Glra2, Gpr108, Nup37, Pard6g, Pcbp4, Rhoj, Rbms3, Rsad2, Cubn, Carmil3, Atp7b, Zswim1, Taar5, Garin5a, Cib3, Fdft1, Folr2,
Engase, Spint2, Nrbp1, Msh5, Nxn, Slc25a35, F3, Apeh, Dtl, Spag4, Ccdc63, Btd, Suox, Rem1, Itga9, Ift46, Atp5mc1, Cfb, Mrpl9, Znrf4, Tbc1d7, Cyp26a1, Flnb, Nr2e3, Lrrc39

Gene set: Anterior olfactory nucleus, dorsal part
